response to fructose
Sus scrofa, Gene Ontology annotations

Any process that results in a change in state or activity of a cell or an organism (in terms of movement, secretion, enzyme production, gene expression, etc.) as a result of a fructose stimulus.

Identifier: GO:0009750
Synonyms: response to fructose stimulus
Parent terms: is a response to hexose
Child terms with annotated genes: cellular response to fructose stimulus (1)
Aspect: biological process
Evidence codes: IEA electronic annotation

Genes annotated directly (1):
- SLC2A5 (solute carrier family 2 member 5): involved in, IEA
